# autosomal recessive spinocerebellar ataxia 31

Organism: Rattus norvegicus
Source: Rat Genome Database disease ontology annotations
Evidence codes: ISO sequence orthology

An autosomal recessive cerebellar ataxia characterized by global developmental delay with hypotonia and variably impaired intellectual and language development that has material basis in homozygous or compound heterozygous mutation in the ATG7 gene on chromosome 3p25.

Genes annotated directly (1):
- Atg7 (autophagy related 7): ISO from OMIM; ISO from ClinVar PMID:25741868

Identifier: DOID:0070412
Synonyms: ATG7-RELATED CONDITION; SCAR31
Parent terms: is a autosomal recessive cerebellar ataxia
